Organism: Caenorhabditis elegans
Source: WormEnrichr library Phenotypes WormBase 2018
Set type: genes associated with a phenotype

Genes (38):
abtm-1 C30H6.9 ced-10 chn-1 cho-1 clu-1 coq-1 dat-1 dhhc-12 dhhc-6 DL2.1 DL2.2 dnj-14 elp-1 fahd-1 gcn-2 glit-1 haf-1 hlb-1 hsp-4 ina-1 ire-1 ketn-1 lev-11 M03B6.4
mig-15 mig-2 molo-1 pat-10 pcca-1 rab-3 T09B4.2 tni-1 unc-13 unc-18 unc-25 unc-49 unc-73

Gene list: thrashing reduced WBPhenotype:0000273
